CHMP1B (Homo sapiens): relations recorded in MSigDB transcription factor motif sets

CHMP1B has its expression controlled by ATF1; ATF2; ATF3; BPTF; CEBPA; CREB1; E4F1; ELF1; ELK1; ETS1; ETS2; ETV7; FOXO4; GABPA; GABPB2; HMGA1; HOXA4; JUN; KAT2B; LEF1; MEIS1; NF1; POU2F1; TBP; TEF.
CHMP1B has its expression controlled by ZNF384.